Organism: Homo sapiens
Source: Gene Ontology annotations
Aspect: biological process
Evidence codes: IBA biological aspect of ancestor; IMP mutant phenotype

Genes annotated directly (1):
- DCTPP1: involved in, IMP PMID:24467396; IBA

GO term: dCTP catabolic process
The chemical reactions and pathways resulting in the breakdown of dCTP, deoxycytidine triphosphate.
Identifier: GO:0006253
Synonyms: dCTP breakdown; dCTP catabolism; dCTP degradation
Parent terms: is a deoxyribonucleoside triphosphate catabolic process; is a pyrimidine deoxyribonucleoside triphosphate catabolic process; is a pyrimidine deoxyribonucleotide catabolic process; is a dCTP metabolic process
